Organism: Homo sapiens
Source: Harmonizome dataset GO Biological Process Annotations 2025
Set type: biological process
Association: gene-biological process associations from curated gene annotations
Measurement: association by literature curation

Genes (22):
PEF1, TRAPPC12, TRAPPC2L, CSNK1D, TRAPPC3, TMED2, TRAPPC8, SAR1A, TRAPPC4, TRAPPC6A, PPP6C, TRAPPC5, TRAPPC11, CUL3, ZNF547, TRAPPC1, PDCD6, PREB, TRAPPC2, TMED10, SAR1B, KLHL12

Gene set: vesicle targeting, rough ER to cis-Golgi
Link: http://amigo.geneontology.org/amigo/term/GO:0048207
